germ ring
Danio rerio, FishEnrichr library Anatomy GeneRIF

Set type: genes linked to the term through PubMed papers that mention both

Genes (44):
- ext1c (exostoses (multiple) 1c)
- ncln (nicalin)
- tbx6 (T-box transcription factor 6)
- sox7 (SRY-box transcription factor 7)
- tdgf1 (teratocarcinoma-derived growth factor 1)
- hoxd4a (homeobox D4a)
- her1 (hairy-related 1)
- zmiz2 (zinc finger, MIZ-type containing 2)
- snai1a (snail family zinc finger 1a)
- msgn1 (mesogenin 1)
- mid1ip1l (MID1 interacting protein 1, like)
- chrd (chordin)
- wnt8-2 (protein Wnt-8a ORF2)
- foxd3 (forkhead box D3)
- vegfc (vascular endothelial growth factor c)
- 192346
- nkx2-5 (NK2 homeobox 5)
- dkk1b (dickkopf WNT signaling pathway inhibitor 1b)
- nomo (nodal modulator)
- ifitm5 (interferon induced transmembrane protein 5)
- sox18 (SRY-box transcription factor 18)
- wnt8a (wingless-type MMTV integration site family, member 8a)
- id3 (inhibitor of DNA binding 3)
- cyp26a1 (cytochrome P450 family 26 subfamily A member 1)
- ifitm1 (interferon induced transmembrane protein 1)
- snai1b (snail family zinc finger 1b)
- foxa3 (forkhead box A3)
- dyrk1b (dual specificity tyrosine phosphorylation regulated kinase 1B)
- dio3b (iodothyronine deiodinase 3b)
- ext1b (exostosin glycosyltransferase 1b)
- foxa2 (forkhead box A2)
- ctnnb1 (catenin beta 1)
- ext1a (exostosin glycosyltransferase 1a)
- fzd2 (frizzled class receptor 2)
- fzd9b (frizzled class receptor 9b)
- calcr (calcitonin receptor)
- isl2a (ISL LIM homeobox 2a)
- tbx16 (T-box transcription factor 16)
- pmaip1 (phorbol-12-myristate-13-acetate-induced protein 1)
- wnt4 (wingless-type MMTV integration site family, member 4)
- osr1 (odd-skipped related transcription factor 1)
- foxi1 (forkhead box i1)
- pcdh1g18 (protocadherin 1 gamma 18)
- bmp2b (bone morphogenetic protein 2b)
